# autosomal recessive nonsyndromic hearing loss 97

Organism: Homo sapiens
Source: GenCC gene-disease validity submissions

Genes (1):
- MET (MET proto-oncogene, receptor tyrosine kinase): limited (autosomal recessive, Ambry Genetics); strong (autosomal recessive, Labcorp Genetics (formerly Invitae)) PMID:25941349 PMID:31801140

Identifier: MONDO:0014739
